Organism: Mus musculus
Source: Gene Ontology annotations
Aspect: molecular function
Evidence codes: IDA direct assay; IEA electronic annotation; ISO sequence orthology; ISS sequence or structural similarity; NAS non-traceable author statement

Genes annotated directly (5):
- Alox5ap: enables, ISS; ISO
- Gpr31b (G protein-coupled receptor 31, D17Leh66b region): enables, IEA; ISO
- Pparg (peroxisome proliferator activated receptor gamma): enables, IDA PMID:9568715
- Snca (synuclein, alpha): enables, IDA (occurs in brain) PMID:16734431
- Tmem175 (transmembrane protein 175): enables, ISS; IEA; ISO

Genes annotated directly: enables, ISO (4):
- Stx3 (syntaxin 3)
- Hnf4a (hepatic nuclear factor 4, alpha)
- Cyp4f14 (cytochrome P450, family 4, subfamily f, polypeptide 14)
- Cyp4a14 (cytochrome P450, family 4, subfamily a, polypeptide 14)

Complexes and other annotated entities (1):
- S100A9 complex: enables, NAS PMID:23123827

GO term: arachidonate binding
Binding to arachidonic acid, a straight chain fatty acid with 20 carbon atoms and four double bonds per molecule. Arachidonic acid is the all-Z-(5,8,11,14)-isomer.
Identifier: GO:0050544
Synonyms: arachidonic acid binding
Parent terms: is a icosanoid binding; is a icosatetraenoic acid binding
